Curated gene-disease associations, DisGeNET
Organism: Homo sapiens

AMELOGENESIS IMPERFECTA, TYPE IF: AMBN
AMELOGENESIS IMPERFECTA, TYPE IH: ITGB6
AMELOGENESIS IMPERFECTA, TYPE IIIB: AMTN
AMELOGENESIS IMPERFECTA, TYPE IJ: ACP4
AMR Syndrome: AHSG
AMYLOIDOSIS, HEREDITARY, TRANSTHYRETIN-RELATED: TTR
AMYLOIDOSIS, PRIMARY LOCALIZED CUTANEOUS, 1: OSMR, IL31RA
AMYLOIDOSIS, PRIMARY LOCALIZED CUTANEOUS, 2: IL31RA
AMYLOIDOSIS, PRIMARY LOCALIZED CUTANEOUS, 3: GPNMB
AMYOTROPHIC LATERAL SCLEROSIS 10 (disorder): TARDBP
AMYOTROPHIC LATERAL SCLEROSIS 11: FIG4
AMYOTROPHIC LATERAL SCLEROSIS 12: OPTN
AMYOTROPHIC LATERAL SCLEROSIS 14 WITH OR WITHOUT FRONTOTEMPORAL DEMENTIA: VCP
AMYOTROPHIC LATERAL SCLEROSIS 15, WITH OR WITHOUT FRONTOTEMPORAL DEMENTIA: UBQLN2
AMYOTROPHIC LATERAL SCLEROSIS 16, JUVENILE: SIGMAR1
AMYOTROPHIC LATERAL SCLEROSIS 18: PFN1
AMYOTROPHIC LATERAL SCLEROSIS 19: ERBB4
AMYOTROPHIC LATERAL SCLEROSIS 2, JUVENILE (disorder): ALS2
AMYOTROPHIC LATERAL SCLEROSIS 20: HNRNPA1
AMYOTROPHIC LATERAL SCLEROSIS 21: MATR3
AMYOTROPHIC LATERAL SCLEROSIS 22 WITH OR WITHOUT FRONTOTEMPORAL DEMENTIA: TUBA4A
AMYOTROPHIC LATERAL SCLEROSIS 23: ANXA11
AMYOTROPHIC LATERAL SCLEROSIS 5: SPG11
AMYOTROPHIC LATERAL SCLEROSIS 6 (disorder): FUS
AMYOTROPHIC LATERAL SCLEROSIS 8 (disorder): VAPB
AMYOTROPHIC LATERAL SCLEROSIS, SUSCEPTIBILITY TO: PRPH
AMYOTROPHIC LATERAL SCLEROSIS, SUSCEPTIBILITY TO, 24: NEK1
AMYOTROPHIC LATERAL SCLEROSIS, SUSCEPTIBILITY TO, 25: KIF5A
AMYOTROPHY, HEREDITARY NEURALGIC: SEPTIN9
ANAUXETIC DYSPLASIA 1: RMRP
ANAUXETIC DYSPLASIA 2: POP1
ANDIBULAR HYPOPLASIA, DEAFNESS, PROGEROID FEATURES, AND LIPODYSTROPHY SYNDROME: POLD1
ANEMIA, CONGENITAL DYSERYTHROPOIETIC, TYPE Ib: C15orf41
ANEMIA, HYPOCHROMIC MICROCYTIC, WITH IRON OVERLOAD 1: SLC11A2
ANEMIA, HYPOCHROMIC MICROCYTIC, WITH IRON OVERLOAD 2: STEAP3
ANEMIA, NONSPHEROCYTIC HEMOLYTIC, DUE TO G6PD DEFICIENCY: G6PD, CASK
ANEMIA, SIDEROBLASTIC, 2, PYRIDOXINE-REFRACTORY: SLC25A38, GLRX5
ANEMIA, SIDEROBLASTIC, 3, PYRIDOXINE-REFRACTORY: GLRX5
ANEMIA, SIDEROBLASTIC, 4: HSPA9
ANEMIA, SIDEROBLASTIC, AND SPINOCEREBELLAR ATAXIA: ABCB7
